Organism: Homo sapiens
Source: Enrichr library Rummagene signatures
Set type: gene sets mined from supplementary tables of open-access papers
Resource: https://rummagene.com/

Labelled down (328):
ABCA12, ABRACL, ACAD9, ACOT12, ADAM20, ADAMTS19, ADAMTS7, ADAT1, ADGRA3, ADHFE1, ADI1, AK9, AKNA, AKR1B1, AKR7A2, AKR7A3, AKR7L, ALDH1B1, ALS2CL, ANKRD16, ANKRD45, ANKRD7, ANXA4, AOX1, AR,
ARHGAP18, ARHGAP19, ARHGAP24, ARHGEF15, ARHGEF28, ASB8, ASS1, ATP10D, ATP8B4, B3GAT2, BAG3, BAIAP2L1, BDH1, BFSP1, BIRC3, BPHL, BTG1, C2CD4C, C5, CALY, CAPN13, CBR4, CCDC152, CCDC175, CCDC81,
CCDC93, CCNA1, CDC25B, CDC34, CEACAM19, CENPP, CEP128, CFAP161, CHGB, CHRNA4, CIAO1, CLMN, CLYBL, CMSS1, CNTN3, COA5, COBLL1, COL18A1, COL23A1, COL28A1, CRHR2, CRYGS, CRYL1, CTH, CXCL12,
CYB561, CYP1A1, CYP26A1, CYP2E1, DAW1, DCAF8L1, DCAF8L2, DCDC2, DCK, DEPDC1, DHX34, DKK1, DNAH10, DNAH7, DPP4, DSE, DZIP1L, EAF2, EDNRA, EEF2KMT, EFCAB6, EGFL7, EMC2, ENGASE, ENOX2,
ENTREP1, ERBB2, FAM107B, FAM110B, FAM163B, FAM167A, FAM174A, FAM86B1, FAM86B2, FBXL12, FBXO44, FBXW5, FDPS, FFAR4, FLACC1, FRZB, FUZ, FZD5, GALR1, GAS2, GCA, GDF10, GLIPR1L2, GLIS1, GOLGA7B,
GOLT1B, GREB1, HAS1, HELB, HEMK2, HIGD2A, HIGD2B, HMGB1, HOMER3, HPS1, HSPB3, HSPB8, IMPG2, INSIG1, IRAK2, ITGA1, ITGA3, ITGA8, KCNH7, KCNQ4, KCTD19, KITLG, KLF8, LDB2, LEPR,
LGALS3BP, LGR5, LHFPL2, LHPP, LIMA1, LMO3, LRRC1, LRRC3, LRRK1, LRRN3, MAMDC2, MAX, MCHR1, MCM3, MCOLN2, MELTF, MEPE, MKKS, MKNK1, MLH1, MMP15, MON1B, MOXD1, MPRIP, MRAP2,
MRPS30, MSANTD4, MSMO1, MTBP, MTR, MX1, MX2, MYB, MYBPC1, MYH3, MYO1B, MYO1E, MYRFL, N4BP3, NAAA, NEB, NECAB2, NFYC, NINL, NMT2, NOS2, NOXA1, NPNT, NPPC, NRSN2,
NUDT7, NUP42, OBSCN, OMA1, OTOGL, OTULINL, PARPBP, PCSK6, PDE6B, PDPN, PHLDA1, PHYKPL, PI15, PIWIL4, PKD1L1, PKD1L3, PLA2R1, PODXL, POMP, PRDX1, PRELID2, PRLHR, PRRX1, PTGS2, PTP4A3,
PTPRH, PWWP2B, RAB37, RAB3IL1, RAB40A, RAB40AL, RAB40B, RALB, RASD2, RASGEF1C, RASSF4, RBM47, RBM6, RBP4, RCN1, REC8, REL, RET, RFX8, RIBC2, RND3, ROR1, RPL28, S100A6, SCARA5,
SCART1, SCN9A, SEMA3D, SERPINB6, SH3BGRL, SHROOM2, SKOR1, SLC12A8, SLC16A2, SLC17A8, SLC27A2, SLC27A6, SLC29A3, SLC44A3, SLC7A5, SLCO4C1, SLIT2, SPAG16, SPHKAP, SPIDR, SPX, SRRM3, STK25, STOML1, STX2,
SUSD2, SUSD5, SYF2, SYT10, SYT17, TAFA4, TCEA3, TEN1, TM2D3, TMEM182, TMEM51, TMEM63A, TMIE, TMOD3, TNFAIP2, TRIM45, TRPA1, TRPM3, TRPV1, TRPV3, TSNAXIP1, TSPAN9, TTC39A, TTC7A, TTF2,
TTLL9, UBE2L6, UBXN10, VEGFC, VILL, VPS4A, VWA2, VXN, WARS1, WDR18, WDR73, WDR75, WDR91, WNT5B, ZC3H8, ZIC1, ZNF117, ZNF490, ZNF496, ZNF595, ZNF708, ZNF716, ZNF718, ZNF726, ZNF728,
ZNF732, ZNF880, ZNF90

Gene set: PMC7668098-pnas.2011884117.sd16.xlsx-GABA Conc Rh-down GREs Genes-Genename
Study: PMC7668098
